TG(24:1(15Z)/22:6(4Z,7Z,10Z,13Z,16Z,19Z)/22:6(4Z,7Z,10Z,13Z,16Z,19Z))
Homo sapiens, Harmonizome dataset HMDB Metabolites of Enzymes

Link: http://www.hmdb.ca/metabolites/HMDB52379
Set type: metabolite
Association: protein-metabolite associations by manual literature curation
Measurement: association by literature curation

Genes (34):
- APOA1 (apolipoprotein A1)
- APOA4 (apolipoprotein A4)
- APOA5 (apolipoprotein A5)
- APOB (apolipoprotein B)
- APOC3 (apolipoprotein C3)
- APOE (apolipoprotein E)
- CD36 (CD36 molecule (CD36 blood group))
- CEL (carboxyl ester lipase)
- CES1 (carboxylesterase 1)
- CETP (cholesteryl ester transfer protein)
- CPT1A (carnitine palmitoyltransferase 1A)
- CPT1B (carnitine palmitoyltransferase 1B)
- CPT2 (carnitine palmitoyltransferase 2)
- DGAT1 (diacylglycerol O-acyltransferase 1)
- DGAT2 (diacylglycerol O-acyltransferase 2)
- LIPA (lipase A, lysosomal acid type)
- LIPC (lipase C, hepatic type)
- LIPE (lipase E, hormone sensitive type)
- LIPF (lipase F, gastric type)
- LIPG (lipase G, endothelial type)
- LPL (lipoprotein lipase)
- MGLL (monoglyceride lipase)
- MOGAT1 (monoacylglycerol O-acyltransferase 1)
- MOGAT2 (monoacylglycerol O-acyltransferase 2)
- MOGAT3 (monoacylglycerol O-acyltransferase 3)
- MTTP (microsomal triglyceride transfer protein)
- P4HB (prolyl 4-hydroxylase subunit beta)
- PLB1 (phospholipase B1)
- PNLIP (pancreatic lipase)
- PNLIPRP1 (pancreatic lipase related protein 1)
- PNLIPRP2 (pancreatic lipase related protein 2 (gene/pseudogene))
- PNPLA3 (patatin like domain 3, 1-acylglycerol-3-phosphate O-acyltransferase)
- PNPLA4 (patatin like domain 4, phospholipase and triacylglycerol lipase)
- SLC27A1 (solute carrier family 27 member 1)
